Organism: Macaca mulatta
Source: Gene Ontology annotations
Aspect: biological process
Evidence codes: IEA electronic annotation

Genes annotated directly: involved in, IEA (11):
- APOA4 (apolipoprotein A4)
- APOA5 (apolipoprotein A5)
- ELOVL5
- KAT2B (lysine acetyltransferase 2B)
- LPGAT1 (lysophosphatidylglycerol acyltransferase 1)
- MID1IP1 (MID1 interacting protein 1)
- MLXIPL (MLX interacting protein like)
- NR1H2 (nuclear receptor subfamily 1 group H member 2)
- NR1H3 (nuclear receptor subfamily 1 group H member 3)
- SIRT2 (sirtuin 2)
- SLC45A3 (solute carrier family 45 member 3)

Further genes annotated to more specific terms (7):
- ABCD2 (ATP binding cassette subfamily D member 2)
- PTGS2 (prostaglandin-endoperoxide synthase 2)
- PLA2G3 (phospholipase A2 group III)
- ABCD1 (ATP binding cassette subfamily D member 1)
- PLAA (phospholipase A2 activating protein)
- CD74 (CD74 molecule)
- IL1B (interleukin 1 beta)

GO term: positive regulation of fatty acid biosynthetic process
Any process that activates or increases the frequency, rate or extent of the chemical reactions and pathways resulting in the formation of fatty acids.
Identifier: GO:0045723
Synonyms: positive regulation of fatty acid anabolism; positive regulation of fatty acid biosynthesis; positive regulation of fatty acid formation; positive regulation of fatty acid synthesis; up regulation of fatty acid biosynthetic process; up-regulation of fatty acid biosynthetic process
Parent terms: is a regulation of fatty acid biosynthetic process; is a positive regulation of fatty acid metabolic process; is a positive regulation of lipid biosynthetic process
Regulates: positively regulates fatty acid biosynthetic process
Child terms with annotated genes: positive regulation of unsaturated fatty acid biosynthetic process (7)
